# PMC9132324-pcbi.1010065.s012.xlsx-HP BRAF Mutants M1-Model SampleType BRAF

Organism: Homo sapiens
Source: Enrichr library Rummagene kinases
Set type: gene sets mined from supplementary tables of open-access papers
Resource: https://rummagene.com/

Genes (540):
AAK1 ABL1 ABL2 ABR ACVR1 ACVR1B ACVR1C ACVR2A ACVR2B ACVRL1 ADCK1 ADCK2 ADCK5 AKT1 AKT2 AKT3 ALK ALPK1 ALPK2 ALPK3 AMHR2 ANKK1 ARAF ATM ATR
AURKA AURKB AURKC AXL BAZ1A BAZ1B BCKDK BCR BLK BLVRA BMP2K BMPR1A BMPR1B BMPR2 BMX BRAF BRD2 BRD3 BRD4 BRDT BRSK1 BRSK2 BTK BUB1 BUB1B
C8orf44-SGK3 CAMK1 CAMK1D CAMK1G CAMK2A CAMK2B CAMK2D CAMK2G CAMK4 CAMKK1 CAMKK2 CAMKV CASK CDC42BPA CDC42BPB CDC42BPG CDC7 CDK1 CDK10 CDK11A CDK11B CDK12 CDK13 CDK14 CDK15
CDK16 CDK17 CDK18 CDK19 CDK2 CDK20 CDK3 CDK4 CDK5 CDK6 CDK7 CDK8 CDK9 CDKL1 CDKL2 CDKL3 CDKL4 CDKL5 CERT1 CHEK1 CHEK2 CHUK CILK1 CIT CLK1
CLK2 CLK3 CLK4 COQ8A COQ8B CSF1R CSK CSNK1A1 CSNK1D CSNK1E CSNK1G1 CSNK1G2 CSNK1G3 CSNK2A1 CSNK2A2 CSNK2A3 DAPK1 DAPK2 DAPK3 DCLK1 DCLK2 DCLK3 DDR1 DDR2 DMPK
DSTYK DYRK1A DYRK1B DYRK2 DYRK3 DYRK4 EEF2K EGFR EIF2AK1 EIF2AK2 EIF2AK3 EIF2AK4 EPHA1 EPHA10 EPHA2 EPHA3 EPHA4 EPHA5 EPHA6 EPHA7 EPHA8 EPHB1 EPHB2 EPHB3 EPHB4
EPHB6 ERBB2 ERBB3 ERBB4 ERN1 ERN2 FAM20A FAM20B FAM20C FASTK FER FES FGFR1 FGFR2 FGFR3 FGFR4 FGR FJX1 FLT1 FLT3 FLT4 FPGT-TNNI3K FRK FYN GAK
GASK1A GASK1B GRK1 GRK2 GRK3 GRK4 GRK5 GRK6 GSK3A GSK3B GTF2F1 GUCY2C GUCY2D GUCY2F HASPIN HCK HIPK1 HIPK2 HIPK3 HIPK4 HUNK IGF1R IKBKB IKBKE ILK
INSR INSRR IRAK1 IRAK2 IRAK3 IRAK4 ITK JAK1 JAK2 JAK3 KALRN KDR KIT KSR1 KSR2 LATS1 LATS2 LCK LIMK1 LIMK2 LMTK1 LMTK2 LMTK3 LRRK1 LRRK2
LTK LYN MAK MAP2K1 MAP2K2 MAP2K3 MAP2K4 MAP2K5 MAP2K6 MAP2K7 MAP3K1 MAP3K10 MAP3K11 MAP3K12 MAP3K13 MAP3K14 MAP3K15 MAP3K19 MAP3K2 MAP3K20 MAP3K21 MAP3K3 MAP3K4 MAP3K5 MAP3K6
MAP3K7 MAP3K8 MAP3K9 MAP4K1 MAP4K2 MAP4K3 MAP4K4 MAP4K5 MAPK1 MAPK10 MAPK11 MAPK12 MAPK13 MAPK14 MAPK15 MAPK3 MAPK4 MAPK6 MAPK7 MAPK8 MAPK9 MAPKAPK2 MAPKAPK3 MAPKAPK5 MARK1
MARK2 MARK3 MARK4 MAST1 MAST2 MAST3 MAST4 MASTL MATK MELK MERTK MET MINK1 MKNK1 MKNK2 MLKL MOK MOS MST1R MTOR MUSK MYLK MYLK2 MYLK3 MYLK4
MYO3A MYO3B NEK1 NEK10 NEK11 NEK2 NEK3 NEK4 NEK5 NEK6 NEK7 NEK8 NEK9 NIM1K NLK NME1 NME1-NME2 NME2 NME2P1 NME3 NME4 NME5 NME6 NME7 NME8
NME9 NPR1 NPR2 NRBP1 NRBP2 NRK NTRK1 NTRK2 NTRK3 NUAK1 NUAK2 OBSCN OXSR1 PAK1 PAK2 PAK3 PAK4 PAK5 PAN3 PASK PBK PDGFRA PDGFRB PDIK1L PDK1
PDK2 PDK3 PDK4 PDPK1 PDPK2P PEAK1 PHKG1 PHKG2 PIK3R4 PIM1 PIM2 PIM3 PINK1 PKDCC PKMYT1 PKN1 PKN2 PKN3 PLK1 PLK2 PLK3 PLK4 PNCK POMK PRAG1
PRKAA1 PRKAA2 PRKACA PRKACB PRKCA PRKCB PRKCD PRKCE PRKCG PRKCH PRKCI PRKCQ PRKCZ PRKD1 PRKD2 PRKD3 PRKDC PRKG1 PRKG2 PRKX PRKY PRP4K PSKH1 PTK2 PTK2B
PTK6 PTK7 PXK RAF1 RET RIOK1 RIOK2 RIOK3 RIPK1 RIPK2 RIPK3 RIPK4 RNASEL ROCK1 ROCK2 ROR1 ROR2 ROS1 RPS6KA1 RPS6KA2 RPS6KA3 RPS6KA4 RPS6KA5 RPS6KA6 RPS6KB1
RPS6KB2 RPS6KC1 RPS6KL1 RSKR RYK SBK1 SBK2 SBK3 SCYL1 SCYL2 SCYL3 SGK1 SGK2 SGK3 SIK1 SIK2 SIK3 SLK SMG1 SNRK SPEG SRC SRMS SRPK1 SRPK2
SRPK3 STK10 STK11 STK16 STK17B STK24 STK25 STK26 STK3 STK31 STK32A STK32B STK32C STK33 STK35 STK36 STK38 STK38L STK39 STK4 STK40 STKLD1 STRADA STRADB STYK1
SYK TAF1 TAF1L TAOK1 TAOK2 TAOK3 TBCK TBK1 TEC TEK TESK1 TESK2 TEX14 TGFBR1 TGFBR2 TIE1 TLK1 TLK2 TNIK TNK1 TNK2 TNNI3K TP53RK TPTEP2-CSNK1E TRIB1
TRIB2 TRIB3 TRIM24 TRIM28 TRIM33 TRIM66 TRIO TRPM6 TRPM7 TRRAP TSSK1A TSSK1B TSSK2 TSSK3 TSSK4 TSSK6 TTBK1 TTBK2 TTK TTN TXK TYK2 TYRO3 UHMK1 ULK1
ULK2 ULK3 ULK4 VRK1 VRK2 VRK3 WEE1 WEE2 WHR1 WNK1 WNK2 WNK3 WNK4 YES1 ZAP70

Study: PMC9132324
